Disease: alpha-methylacyl-CoA racemase deficiency
Species: Rattus norvegicus
Database: Alliance of Genome Resources disease annotations
Description: A peroxisomal disease that is characterized by retinitis pigmentosa resulting in progressive visual failure, learning difficulties, a peripheral neuropathy, and hypogonadism and that has material basis in homozygous mutation in the AMACR gene on chromosome 5p13.2-q11.1.
Identifier: DOID:0060602
Synonyms: AMACRD; AMACR Deficiency
Parent terms: is a lipid metabolism disorder; is a nervous system disease; is a peroxisomal disease
Evidence codes: IEA electronic annotation

Associated genes (1):
- Amacr (alpha-methylacyl-CoA racemase): implicated via orthology, IEA based on AMACR (Hsa), Amacr (Mmu)
